microRNA set: phosphatidylinositol-3,5-bisphosphate binding (GO:0080025)
Species: Rattus norvegicus
Database: miEAA, GO Annotations indirect mature

microRNAs (1):
- rno-miR-24-3p
